Organism: Rattus norvegicus
Source: Gene Ontology annotations
Aspect: biological process
Evidence codes: ISO sequence orthology

Genes annotated directly (1):
- Trap1 (TNF receptor-associated protein 1): involved in, ISO

GO term: translational attenuation
Translational attenuation is a regulatory mechanism analogous to ribosome-mediated transcriptional attenuation. The system requires the presence of a short ORF, called a leader peptide, encoded in the mRNA upstream of the ribosome-binding site and start codon of the gene whose translation is to be regulated. Certain conditions, such as presence of the antibiotic tetracycline in bacteria or amino acid starvation, may cause slowing or stalling of the ribosome translating the leader peptide. The stalled ribosome masks a region of the mRNA and affects which of two alternative mRNA folded structures will form, therefore controlling whether or not a ribosome will bind and initiate translation of the downstream gene. Translational attenuation is analogous to ribosome-mediated transcriptional attenuation, in which mRNA remodeling caused by ribosome stalling regulates transcriptional termination rather than translational initiation.
Identifier: GO:0009386
Parent terms: is a regulation of translation
